Disease: Malarial Anemia
Species: Rattus norvegicus
Database: Rat Genome Database disease ontology annotations
Description: Result of ineffective erythropoiesis following malarial infection.
Identifier: DOID:9008765
Parent terms: is a malaria; is a anemia
Evidence codes: ISO sequence orthology

Genes annotated directly (3):
- Fcgr3a (Fc gamma receptor 3A): severity, ISO PMID:20231419 | susceptibility, ISO PMID:23045477
- Slc4a1 (solute carrier family 4 member 1 (Diego blood group)): severity, ISO PMID:16960783
- Tlr9 (toll-like receptor 9): susceptibility, ISO PMID:23045477
